Gene list: jelly
Species: Homo sapiens
Database: Harmonizome dataset GeneRIF Biological Term Annotations
Set type: biological term
Association: gene-biological term associations from literature-supported statements describing functions of genes
Measurement: association by literature curation

Genes (7):
CTSB, FGF2, LIF, PKD1, S100A6, SERPINF1, TGFB1
